# Galloway-Mowat syndrome 6

Organism: Xenopus tropicalis
Source: Alliance of Genome Resources disease annotations
Evidence codes: IEA electronic annotation

A Galloway-Mowat syndrome that has material basis in homozygous or compound heterozygous mutation in the WDR4 gene on chromosome 21q22.

Associated genes (1):
- wdr4 (WD repeat domain 4): implicated via orthology, IEA based on WDR4 (Hsa)

Identifier: DOID:0061289
Synonyms: GAMOS6
Parent terms: is a autosomal recessive disease; is a Galloway-Mowat syndrome
